GO term: negative regulation of fatty acid beta-oxidation
Species: Arabidopsis thaliana
Database: Gene Ontology annotations
Description: Any process that stops, prevents, or reduces the frequency, rate or extent of fatty acid beta-oxidation.
Identifier: GO:0031999
Synonyms: down regulation of fatty acid beta-oxidation; down-regulation of fatty acid beta-oxidation; downregulation of fatty acid beta-oxidation
Parent terms: is a regulation of fatty acid beta-oxidation; is a negative regulation of fatty acid oxidation; is a negative regulation of lipid catabolic process
Regulates: negatively regulates fatty acid beta-oxidation
Aspect: biological process
Evidence codes: IGI genetic interaction; IMP mutant phenotype

Genes annotated directly (1):
- DAL1 (E3 Ubiquitin ligase family protein): acts upstream of or within, IGI with PEX13 PMID:27799549; IMP PMID:27799549
